Phenotype: Elevated fecal pH
Species: Homo sapiens
Database: Human Phenotype Ontology gene annotations
Description: Abnormally high fecal pH, i.e., abnormal alkalinity of feces.
Identifier: HP:0032489
Synonyms: Elevated faecal pH; Stool pH high
Parent terms: is a Abnormal fecal pH

Genes with this phenotype in their diseases (1):
- SLC9A3 (solute carrier family 9 member A3): congenital secretory sodium diarrhea 8 (OMIM:616868, 2/4)
